Organism: Caenorhabditis elegans
Source: WormEnrichr library GO Biological Process 2018
Set type: genes annotated to a Gene Ontology biological process

Genes (11):
- spk-1 (Serine/threonine-protein kinase spk-1)
- sftb-1 (Splicing factor 3B subunit 1 domain-containing protein)
- ZK616.1 (RRM domain-containing protein)
- repo-1 (Splicing factor 3A subunit 2)
- unc-75 (RRM domain-containing protein)
- etr-1 (RRM domain-containing protein)
- rsp-3 (putative splicing factor, arginine/serine-rich 3)
- luc-7L (LUC7-related splicing factor homolog)
- syf-3 (Pre-mRNA-splicing factor Syf1/CRNKL1-like C-terminal HAT-repeats domain-containing protein)
- luc-7L3 (Luc7-like protein 3)
- Y119D3B.12 (LUC7 related splicing factor homolog;Luc7-like protein 3)

Set: spliceosomal complex assembly (GO:0000245)
